# idiopathic CD4 lymphocytopenia

Organism: Homo sapiens
Source: GenCC gene-disease validity submissions

Genes (1):
- UNC119 (unc-119 lipid binding chaperone): limited (autosomal dominant, PanelApp Australia) PMID:11006213 PMID:22184408

Identifier: MONDO:0014226
